Organism: Rattus norvegicus
Source: miEAA, GO Annotations indirect mature

microRNAs (6):
rno-miR-34a-5p, rno-let-7d-5p, rno-miR-192-5p, rno-miR-107-3p, rno-miR-27a-5p, rno-miR-27a-3p

microRNA set: fatty acid metabolic process (GO:0006631)
